Arrest of spermatogenesis
Homo sapiens, Harmonizome dataset CTD Gene-Disease Associations

block of the process by which spermatogonial stem cells divide and differentiate into spermatozoa (Mammalian Phenotype Ontology, MP_0001155)

Link: http://ctdbase.org/detail.go?type=disease&acc=MESH:C536875
Set type: disease
Association: gene-disease associations by manual literature curation
Measurement: association by literature curation

Genes (12):
- CCND1 (cyclin D1)
- SOD2 (superoxide dismutase 2)
- CEBPA (CCAAT enhancer binding protein alpha)
- MAPK9 (mitogen-activated protein kinase 9)
- CAT (catalase)
- BAX (BCL2 associated X, apoptosis regulator)
- PRKAA2 (protein kinase AMP-activated catalytic subunit alpha 2)
- BCL2 (BCL2 apoptosis regulator)
- PTGS2 (prostaglandin-endoperoxide synthase 2)
- VCAM1 (vascular cell adhesion molecule 1)
- MAPK3 (mitogen-activated protein kinase 3)
- MAPK1 (mitogen-activated protein kinase 1)
